alpha-1B adrenergic receptor binding
Sus scrofa, Gene Ontology annotations

Binding to an alpha-1B adrenergic receptor.

Identifier: GO:0031692
Parent terms: is a adrenergic receptor binding
Aspect: molecular function
Evidence codes: IPI physical interaction

Genes annotated directly (1):
- ADRA2A (adrenoceptor alpha 2A): enables, IPI with UniProtKB:P08588 PMID:12529373
